Organism: Homo sapiens
Source: Harmonizome dataset TargetScan Predicted Conserved microRNA Targets
Set type: microRNA
Association: target gene-microRNA associations predicted using conserved miRNA seed sequences
Measurement: association by computational motif search

Genes (235):
RFTN2, CACNA2D3, IKZF2, PLEKHM3, SPINDOC, MEIS2, IL11, ANAPC11, DDX17, ARHGAP42, MYCN, KIT, WDHD1, LRRFIP1, NOVA1, OR51E1, USP32, CHEK1, TMEM263, PRKAG2, HNRNPM, GTF3C4, FSCB, DHX15, ARID4B,
ADGRE5, C2orf68, NEXMIF, GLYR1, SLC8A3, ZNF292, FAM76B, SP100, ELOVL4, FAM209A, FAM209B, SLC2A4RG, CYTH1, MSANTD4, TMPRSS11E, TSHZ3, LDOC1, HMGB1, MYT1L, MED17, COL4A6, SKP1, USP6, SAMD8, NRG2,
SF1, TBX5, NCOA2, ABAT, ADAT2, SAP25, NDP, NCK2, IL1A, MZT1, SOX6, C1orf52, MARCHF5, ACTN2, MAML3, BAP1, RHPN2, FMR1, SLC10A7, NHEJ1, EIF2S2, TBP, LRP1B, KLB, CPEB2,
MIER1, CEP44, ANGPT2, SLC4A10, SLC7A14, BBX, C3orf70, RFX4, SPATA13, RBM27, ELK3, SLITRK4, CADM1, CMIP, SLC31A1, WNT7B, NXN, USP14, DNM1L, SLC30A7, PAFAH1B1, ZCCHC24, CCND3, MEIS1, CLASP2,
POFUT3, SCHIP1, IQCJ-SCHIP1, OTUD5, PIM2, KRT17, GID4, STK17B, SP4, CSNK1D, CHD2, MYH10, FMN1, DCAF7, CAP1, PAFAH1B2, BEND4, RBM24, FKTN, ZMYND11, SAMTOR, KCNMA1, PMP22, CCDC178, ANKRD40,
PSME3IP1, MAP2K4, PIP4K2C, ZNF385B, LGSN, RBMS3, RPA4, ARL13B, PTPRE, KIAA0408, FLRT3, NRG1, EPN2, EIF3A, UBE2QL1, DNAJA4, CACNA1E, TENM4, MAGED1, TRPS1, HYCC2, SIRT3, CELF1, KCNIP2, TBR1,
PITPNB, H3-3B, IGF1R, COL15A1, DHDDS, AMOT, CYP46A1, VAPA, GLCE, NUCKS1, RNF138, CSNK1A1, EPS15, SNRK, MCTP2, C2orf72, CANX, TCF7L2, ENOX2, IRF6, USP47, EHF, DENND5B, APBB2, MORF4L2,
SPTY2D1, INTS6, ANO6, HEY1, NRIP3, MEF2D, ENY2, CLSTN1, MAPK1IP1L, GEMIN8, PGRMC2, FBXO32, IL6ST, BTBD9, GABRG1, OPA1, CELF5, GNAT1, BRWD3, CREB1, CREBRF, ANKRD13C, PSMB2, HNRNPDL, BNC2,
PDSS2, SCN2A, FOXK2, CBX5, MAP3K3, GAB1, TEX261, ACOX1, PLEKHB2, ATOH8, UBE3B, MTCL3, AFF4, EPHA5, VGLL3, GPC6, IQSEC1, KLF6, SEMA5A, HOOK1, TSPAN33, FZD3, ARFGEF3, TMOD2, KCMF1,
SH3TC2, ZNF704, SAMD4A, RNF41, BCL11B, ABL2, FOXN3, ZNF445, LCLAT1, DCTN5

Gene list: hsa-miR-505
microRNA 505. microRNAs (miRNAs) are short (20-24 nt) non-coding RNAs that are involved in post-transcriptional regulation of gene expression in multicellular organisms by affecting both the stability and translation of mRNAs. miRNAs are transcribed by RNA polymerase II as part of capped and polyadenylated primary transcripts (pri-miRNAs) that can be either protein-coding or non-coding. The primary transcript is cleaved by the Drosha ribonuclease III enzyme to produce an approximately 70-nt stem-loop precursor miRNA (pre-miRNA), which is further cleaved by the cytoplasmic Dicer ribonuclease to generate the mature miRNA and antisense miRNA star (miRNA*) products. The mature miRNA is incorporated into a RNA-induced silencing complex (RISC), which recognizes target mRNAs through imperfect base pairing with the miRNA and most commonly results in translational inhibition or destabilization of the target mRNA. The RefSeq represents the predicted microRNA stem-loop. [provided by RefSeq, Sep 2009] (NCBI Entrez Gene Database, 574508)
Link: http://www.targetscan.org/cgi-bin/targetscan/vert_70/targetscan.cgi?mirg=hsa-miR-505
